MTR
Homo sapiens, Harmonizome dataset Pathway Commons Protein-Protein Interactions

5-methyltetrahydrofolate-homocysteine methyltransferase. This gene encodes the 5-methyltetrahydrofolate-homocysteine methyltransferase. This enzyme, also known as cobalamin-dependent methionine synthase, catalyzes the final step in methionine biosynthesis. Mutations in MTR have been identified as the underlying cause of methylcobalamin deficiency complementation group G. Alternatively spliced transcript variants encoding distinct isoforms have been found for this gene. [provided by RefSeq, May 2014] (NCBI Entrez Gene Database, 4548)

Link: http://www.ncbi.nlm.nih.gov/gene/4548
Set type: interacting protein
Association: protein-protein associations from low-throughput or high-throughput protein-protein interaction data
Measurement: association by data aggregation

Genes (59):
HNRNPC, TUBA1A, HNF4A, NAPG, CDK6, USP26, SNRPA, UBE4B, ACTB, EPHA3, CALU, CDK18, HSP90AB1, TUBA1C, TPD52L2, STUB1, ILF2, ACTG1, LSM4, BAG6, PPP2CB, MYL12A, HSPA9, RUVBL2, DYNLL1,
HSP90AA1, PCNA, ARPC2, LARP4B, TUBB, EIF3I, CDKN2A, DHX16, MMRN1, MAGED2, TSC22D1, NSRP1, UBC, ACTN4, DPP9, GAPDH, UBD, GNB4, TUBB4B, NTPCR, THG1L, ELAVL1, SNRPB, ACLY, PPP5C,
HSPA4, UBL4A, PDCD6, HNRNPA2B1, HSPA8, MCM6, RIN2, EEF2, ARPC1A
